Organism: Mus musculus
Source: MSigDB 2026.2.Mm, GO biological process

Members (10):
Corin Crhr2 Drd2 Edn1 Ghsr Nherf1 Npsr1 Spx Stc1 Trpv1

Gene set: GOBP_REGULATION_OF_EXCRETION
regulation of excretion
Exact source: GO:0044062
